Gene list: Lung v1-L2-Natural Killer T
Species: Homo sapiens
Database: Enrichr library Azimuth 2023
Set type: marker genes of a cell type
Resource: https://azimuth.hubmapconsortium.org/

Genes (9):
- CD7 (CD7 molecule)
- ZFP36L2 (ZFP36 like 2 zinc finger CCCH-type)
- CXCR4 (C-X-C motif chemokine receptor 4)
- CCL5 (C-C motif chemokine ligand 5)
- CD2 (CD2 molecule)
- CTSW (cathepsin W)
- LGALS1 (galectin 1)
- S100A6 (S100 calcium binding protein A6)
- DUSP4 (dual specificity phosphatase 4)
